Organism: Schizosaccharomyces pombe
Source: Gene Ontology annotations
Aspect: molecular function
Evidence codes: IBA biological aspect of ancestor

Genes annotated directly (1):
- yea4 (NST UDP-N-acetylglucosamine transporter): enables, IBA

GO term: UDP-xylose transmembrane transporter activity
Enables the transfer of UDP-xylose from one side of a membrane to the other. UDP-xylose is a substance composed of xylose in glycosidic linkage with uridine diphosphate.
Identifier: GO:0005464
Parent terms: is a pyrimidine nucleotide-sugar transmembrane transporter activity
